Parabrachial nucleus
Mus musculus (genes given as human orthologs), Harmonizome dataset Allen Brain Atlas Adult Mouse Brain Tissue Gene Expression Profiles

A nucleus of the parabrachial area, which in the human brain is a horseshoe-shaped strip of gray matter comprising the K├Âlliker-Fuse nucleus, the lateral parabrachial nucleus and the medial parabrachial nucleus. (Uber Anatomy Ontology, UBERON_0007634)

Set type: tissue
Association: gene-tissue associations by differential expression of gene across tissues
Measurement: gene expression by in situ hybridization

High expression (156):
FEN1, ITGA8, IL12A, H2BW2, TAMM41, RPGRIP1L, CRYGB, LILRB4, ME1, ZCCHC4, METTL16, SIMC1, SLC6A2, PLPP4, BTNL9, STBD1, COXFA4L2, S100A13, SPX, PHF1, MAOA, DNTTIP1, AMIGO3, CERS1, FIGNL1,
SPATS1, FTO, CEP15, EPB41L4A, FIRRM, RPS4Y1, OAS2, LPCAT2, CRYGN, RAC3, DRD5, SCRT2, SMAD9, RWDD1, LRRC24, APOH, SPAG11B, KLK10, SCGB3A1, SPDEF, RPS20, PEG3, IRX4, RPS18, HMGCLL1,
S100A9, CCT8L2, CREBRF, WASHC4, TVP23A, WDR54, PARD3B, VSX1, GPR39, DCAF15, CXXC4, UPP2, CENPC, POLG2, SMARCAL1, WDFY2, LRRC75B, TMX4, KCNK5, CYTH4, UBE2U, ZNF526, HEATR5A, PRR14L, PTOV1,
TMEM86B, ZNF449, PTH, SARNP, SQSTM1, WTAP, C5orf63, PDRG1, GJD3, HCFC1R1, NEK3, SNRPD1, WDR59, MSANTD1, BTBD2, FCHSD1, PRICKLE3, FAM221B, NQO2, NAP1L5, EIF1AX, APLN, UGT1A6, PPEF1, SQLE,
CALCB, TUFT1, SETD1A, SCAMP1, SAFB2, C8A, MRPL41, ENPP4, TSEN15, DBH, PAX5, FCHSD2, STAG2, ATP9A, AIDA, MMS22L, BEGAIN, NHEJ1, ZCCHC2, DNM2, ABHD16B, HPSE, USP6NL, CYSRT1, DDX51,
FITM2, KCNJ1, PIM2, TMCO6, TMX3, SEM1, CFAP410, TNKS, MCOLN3, IFTAP, EDEM3, PCGF5, NEUROD4, FBXL2, TECTA, SLC29A2, RC3H1, TUFM, DIAPH1, NUP210L, TRIM36, CFL2, IKBIP, BEST1, SLC7A7,
VIRMA, EPHB1, NAE1, HIGD1A, SUN3, C5orf15

Low expression (143):
- CLEC4G (C-type lectin domain family 4 member G)
- KCNH6 (potassium voltage-gated channel subfamily H member 6)
- KDM8 (lysine demethylase 8 (putative))
- OR4C45 (olfactory receptor family 4 subfamily C member 45 (gene/pseudogene))
- ACVR1C (activin A receptor type 1C)
- C10orf62 (chromosome 10 open reading frame 62)
- SSPN (sarcospan)
- GP6 (glycoprotein VI platelet)
- CRABP2 (cellular retinoic acid binding protein 2)
- UQCRQ (ubiquinol-cytochrome c reductase complex III subunit VII)
- NPM3 (nucleophosmin/nucleoplasmin 3)
- PHF7 (PHD finger protein 7)
- OR56A3 (olfactory receptor family 56 subfamily A member 3)
- OR2T8 (olfactory receptor family 2 subfamily T member 8)
- SLC35D4 (solute carrier family 35 member D4)
- PKP4 (plakophilin 4)
- TGM6 (transglutaminase 6)
- TICAM1 (TIR domain containing adaptor molecule 1)
- LAT2 (linker for activation of T cells family member 2)
- MAP3K10 (mitogen-activated protein kinase kinase kinase 10)
- PKD1L2 (polycystin 1 like 2 (gene/pseudogene))
- ITIH1 (inter-alpha-trypsin inhibitor heavy chain 1)
- CASP8AP2 (caspase 8 associated protein 2)
- TRIP13 (thyroid hormone receptor interactor 13)
- NEMP1 (nuclear envelope integral membrane protein 1)
- SHMT1 (serine hydroxymethyltransferase 1)
- L3HYPDH (trans-L-3-hydroxyproline dehydratase)
- TNFAIP2 (TNF alpha induced protein 2)
- RNF2 (ring finger protein 2)
- DENND10 (DENN domain containing 10)
- MFSD2B (MFSD2 lysolipid transporter B, sphingolipid)
- WDR86 (WD repeat domain 86)
- ACOT8 (acyl-CoA thioesterase 8)
- AP5M1 (adaptor related protein complex 5 subunit mu 1)
- CNGA1 (cyclic nucleotide gated channel subunit alpha 1)
- TOR4A (torsin family 4 member A)
- C3orf52 (chromosome 3 open reading frame 52)
- TIMM22 (translocase of inner mitochondrial membrane 22)
- VKORC1 (vitamin K epoxide reductase complex subunit 1)
- CCT6B (chaperonin containing TCP1 subunit 6B)
- TWF2 (twinfilin actin binding protein 2)
- MKRN1 (makorin ring finger protein 1)
- ATAD2 (ATPase family AAA domain containing 2)
- ZC3H12B (zinc finger CCCH-type containing 12B)
- VANGL1 (VANGL planar cell polarity protein 1)
- SLC25A32 (solute carrier family 25 member 32)
- OR2T6 (olfactory receptor family 2 subfamily T member 6)
- REC114 (REC114 meiotic recombination protein)
- KDF1 (keratinocyte differentiation factor 1)
- OR8D4 (olfactory receptor family 8 subfamily D member 4)
- TNFSF18 (TNF superfamily member 18)
- OR1L6 (olfactory receptor family 1 subfamily L member 6)
- RIOK1 (RIO kinase 1)
- MAGT1 (magnesium transporter 1)
- FJX1 (four-jointed box kinase 1)
- IL34 (interleukin 34)
- ALPI (alkaline phosphatase, intestinal)
- GEMIN5 (gem nuclear organelle associated protein 5)
- IFI35 (interferon induced protein 35)
- POU4F3 (POU class 4 homeobox 3)
- SECTM1 (secreted and transmembrane 1)
- PRPS1L1 (phosphoribosyl pyrophosphate synthetase 1 like 1)
- GNGT1 (G protein subunit gamma transducin 1)
- ULBP1 (UL16 binding protein 1)
- CD46 (CD46 molecule)
- VPS54 (VPS54 subunit of GARP complex)
- TEX36 (testis expressed 36)
- MAML3 (mastermind like transcriptional coactivator 3)
- SLC4A1 (solute carrier family 4 member 1 (Diego blood group))
- MUSK (muscle associated receptor tyrosine kinase)
- CNOT8 (CCR4-NOT transcription complex subunit 8)
- GPX8 (glutathione peroxidase 8 (putative))
- ABL2 (ABL proto-oncogene 2, non-receptor tyrosine kinase)
- UGT3A1 (UDP glycosyltransferase family 3 member A1)
- PPP1CA (protein phosphatase 1 catalytic subunit alpha)
- CYP3A5 (cytochrome P450 family 3 subfamily A member 5)
- PIGW (phosphatidylinositol glycan anchor biosynthesis class W)
- CCNJ (cyclin J)
- FOXG1 (forkhead box G1)
- CEP112 (centrosomal protein 112)
- RAD51AP1 (RAD51 associated protein 1)
- C1D (C1D nuclear receptor corepressor)
- MYOM3 (myomesin 3)
- PRRX1 (paired related homeobox 1)
- PPEF2 (protein phosphatase with EF-hand domain 2)
- MED7 (mediator complex subunit 7)
- TMEM160 (transmembrane protein 160)
- ERCC8 (ERCC excision repair 8, CSA ubiquitin ligase complex subunit)
- SPIC (Spi-C transcription factor)
- SEC16A (SEC16 homolog A, endoplasmic reticulum export factor)
- TMEM119 (transmembrane protein 119)
- ANO2 (anoctamin 2)
- PLPP2 (phospholipid phosphatase 2)
- NDC80 (NDC80 kinetochore complex component)
- HACD4 (3-hydroxyacyl-CoA dehydratase 4)
- MPZL3 (myelin protein zero like 3)
- ARL15 (ARF like GTPase 15)
- LRMDA (leucine rich melanocyte differentiation associated)
- TMEM38A (transmembrane protein 38A)
- WIPF1 (WAS/WASL interacting protein family member 1)
- TRAM2 (translocation associated membrane protein 2)
- TMED6 (transmembrane p24 trafficking protein 6)
- PLEK (pleckstrin)
- RCC1L (RCC1 like)
- TRIB3 (tribbles pseudokinase 3)
- NRARP (NOTCH regulated ankyrin repeat protein)
- TIPE1 (TNF alpha induced protein 8 like 1)
- CABP2 (calcium binding protein 2)
- BNIP2 (BCL2 interacting protein 2)
- IFT56 (intraflagellar transport 56)
- USB1 (U6 snRNA biogenesis phosphodiesterase 1)
- TERB1 (telomere repeat binding bouquet formation protein 1)
- SURF6 (surfeit 6)
- CIMAP1C (ciliary microtubule associated protein 1C)
- HDGFL2 (HDGF like 2)
- HAO2 (hydroxyacid oxidase 2)
- IL13RA1 (interleukin 13 receptor subunit alpha 1)
- SEC63 (SEC63 protein translocation regulator)
- C14orf39 (chromosome 14 open reading frame 39)
- RPP21 (ribonuclease P subunit p21)
- TEX28 (testis expressed 28)
- OR6A2 (olfactory receptor family 6 subfamily A member 2)
- RAG1 (recombination activating 1)
- TRAK2 (trafficking kinesin protein 2)
- CFAP74 (cilia and flagella associated protein 74)
- ITGAM (integrin subunit alpha M)
- IRF4 (interferon regulatory factor 4)
- RFC4 (replication factor C subunit 4)
- TAS2R40 (taste 2 receptor member 40)
- LOC101929327
- MYL12B (myosin light chain 12B)
- CD19 (CD19 molecule)
- NT5E (5'-nucleotidase ecto)
- SVBP (small vasohibin binding protein)
- PLAC1 (placenta associated 1)
- LPAR5 (lysophosphatidic acid receptor 5)
- RAMP2 (receptor activity modifying protein 2)
- NAA16 (N-alpha-acetyltransferase 16, NatA auxiliary subunit)
- SPAG16 (sperm associated antigen 16)
- H4C16 (H4 histone 16)
- SCUBE3 (signal peptide, CUB domain and EGF like domain containing 3)
- TREM1 (triggering receptor expressed on myeloid cells 1)
- MIXL1 (Mix paired-like homeobox)
